Organism: Drosophila melanogaster
Source: Alliance of Genome Resources disease annotations
Evidence codes: IEA electronic annotation

Associated genes (1):
- gw (gawky): implicated via orthology, IEA based on TNRC6B (Hsa)

Disease: subserous uterine fibroid
An uterine fibroid that is located adjacent to the outside of the uterus.
Identifier: DOID:13560
Synonyms: subserous leiomyoma of uterus
Parent terms: is a uterine fibroid
